# GOBP_PLATELET_DERIVED_GROWTH_FACTOR_RECEPTOR_SIGNALING_PATHWAY

Organism: Homo sapiens
Source: MSigDB 2026.2.Hs, GO biological process

platelet-derived growth factor receptor signaling pathway

Members (47):
PDGFD, LRP1, RGS14, BCAR1, CBL, PTPRJ, PLAT, PDGFC, F3, PDGFRL, IQGAP1, MIR638, HGS, MIR296, PTPN2, MIR221, APOE, IL1B, PTGIR, FER, ABL1, IL1R1, NRP1, HIP1R, PDGFA,
NR4A3, VEGFA, ADIPOQ, HIP1, APOD, PDGFRA, PDGFRB, PTPN12, CBLB, IFT20, LOX, CLASP2, JAK2, PIK3C2A, MYOCD, PDGFB, NDRG4, SNCA, PTPN1, F7, PHF14, NHERF1

Exact source: GO:0048008
